Organism: Homo sapiens
Source: miEAA, GO Annotations indirect mature

microRNAs (231):
hsa-let-7a-3p, hsa-let-7a-5p, hsa-let-7b-3p, hsa-let-7b-5p, hsa-let-7f-1-3p, hsa-let-7f-2-3p, hsa-let-7g-3p, hsa-miR-1-3p, hsa-miR-101-3p, hsa-miR-106a-5p, hsa-miR-106b-5p, hsa-miR-1180-3p, hsa-miR-1185-1-3p, hsa-miR-1185-2-3p, hsa-miR-122-5p, hsa-miR-1224-3p, hsa-miR-1227-5p, hsa-miR-1231, hsa-miR-1234-3p, hsa-miR-1246, hsa-miR-1249-5p, hsa-miR-1250-3p, hsa-miR-1276, hsa-miR-1293, hsa-miR-1298-5p,
hsa-miR-1343-3p, hsa-miR-142-5p, hsa-miR-145-5p, hsa-miR-146a-3p, hsa-miR-150-5p, hsa-miR-153-5p, hsa-miR-155-5p, hsa-miR-1587, hsa-miR-15a-5p, hsa-miR-16-5p, hsa-miR-17-5p, hsa-miR-181a-5p, hsa-miR-181b-5p, hsa-miR-181c-5p, hsa-miR-181d-5p, hsa-miR-183-5p, hsa-miR-185-3p, hsa-miR-186-3p, hsa-miR-186-5p, hsa-miR-18a-3p, hsa-miR-1913, hsa-miR-1915-5p, hsa-miR-192-5p, hsa-miR-193b-3p, hsa-miR-193b-5p,
hsa-miR-196b-5p, hsa-miR-20a-5p, hsa-miR-20b-5p, hsa-miR-21-5p, hsa-miR-215-5p, hsa-miR-216b-3p, hsa-miR-23a-5p, hsa-miR-23b-3p, hsa-miR-23b-5p, hsa-miR-26a-5p, hsa-miR-26b-5p, hsa-miR-27a-5p, hsa-miR-27b-3p, hsa-miR-300, hsa-miR-302a-3p, hsa-miR-302a-5p, hsa-miR-302b-3p, hsa-miR-302c-3p, hsa-miR-302d-3p, hsa-miR-302e, hsa-miR-30a-5p, hsa-miR-3120-5p, hsa-miR-3147, hsa-miR-3148, hsa-miR-3159,
hsa-miR-3163, hsa-miR-3170, hsa-miR-3179, hsa-miR-3182, hsa-miR-320a-3p, hsa-miR-323b-5p, hsa-miR-324-3p, hsa-miR-324-5p, hsa-miR-326, hsa-miR-331-3p, hsa-miR-33a-3p, hsa-miR-345-5p, hsa-miR-34a-5p, hsa-miR-3609, hsa-miR-3615, hsa-miR-3620-5p, hsa-miR-363-5p, hsa-miR-3686, hsa-miR-372-3p, hsa-miR-373-3p, hsa-miR-376a-5p, hsa-miR-381-3p, hsa-miR-383-5p, hsa-miR-3915, hsa-miR-3925-3p,
hsa-miR-3928-3p, hsa-miR-3940-5p, hsa-miR-3973, hsa-miR-409-3p, hsa-miR-410-5p, hsa-miR-423-3p, hsa-miR-423-5p, hsa-miR-4260, hsa-miR-4262, hsa-miR-4263, hsa-miR-4283, hsa-miR-4288, hsa-miR-4318, hsa-miR-4425, hsa-miR-4427, hsa-miR-4475, hsa-miR-4483, hsa-miR-4489, hsa-miR-4507, hsa-miR-450a-2-3p, hsa-miR-4510, hsa-miR-455-3p, hsa-miR-4635, hsa-miR-4659a-3p, hsa-miR-4659b-3p,
hsa-miR-4662a-5p, hsa-miR-4666a-3p, hsa-miR-4669, hsa-miR-4674, hsa-miR-4676-5p, hsa-miR-4680-3p, hsa-miR-4693-5p, hsa-miR-4735-5p, hsa-miR-4742-3p, hsa-miR-4743-3p, hsa-miR-4753-3p, hsa-miR-4760-5p, hsa-miR-4766-5p, hsa-miR-4768-5p, hsa-miR-4775, hsa-miR-4779, hsa-miR-4789-5p, hsa-miR-484, hsa-miR-494-5p, hsa-miR-498-5p, hsa-miR-502-5p, hsa-miR-509-3p, hsa-miR-515-5p, hsa-miR-5187-3p, hsa-miR-519d-3p,
hsa-miR-519e-5p, hsa-miR-520a-3p, hsa-miR-520b-3p, hsa-miR-520c-3p, hsa-miR-520d-3p, hsa-miR-520e-3p, hsa-miR-520g-3p, hsa-miR-520h, hsa-miR-526b-3p, hsa-miR-548ah-5p, hsa-miR-548at-5p, hsa-miR-548u, hsa-miR-5572, hsa-miR-5590-3p, hsa-miR-561-3p, hsa-miR-5693, hsa-miR-5694, hsa-miR-575, hsa-miR-590-3p, hsa-miR-6126, hsa-miR-6127, hsa-miR-6129, hsa-miR-6130, hsa-miR-6133, hsa-miR-615-3p,
hsa-miR-626, hsa-miR-629-5p, hsa-miR-632, hsa-miR-652-3p, hsa-miR-664a-3p, hsa-miR-6742-3p, hsa-miR-6745, hsa-miR-6748-5p, hsa-miR-6755-3p, hsa-miR-6756-5p, hsa-miR-676-5p, hsa-miR-6766-5p, hsa-miR-6769a-5p, hsa-miR-6769b-5p, hsa-miR-6783-3p, hsa-miR-6786-5p, hsa-miR-6787-3p, hsa-miR-6792-5p, hsa-miR-6797-5p, hsa-miR-6809-3p, hsa-miR-6815-3p, hsa-miR-6822-3p, hsa-miR-6833-3p, hsa-miR-6839-3p, hsa-miR-6841-3p,
hsa-miR-6852-5p, hsa-miR-6855-5p, hsa-miR-6858-3p, hsa-miR-6864-5p, hsa-miR-6870-3p, hsa-miR-6872-3p, hsa-miR-6876-3p, hsa-miR-6888-3p, hsa-miR-6890-5p, hsa-miR-7-5p, hsa-miR-7107-5p, hsa-miR-7111-3p, hsa-miR-7161-5p, hsa-miR-744-3p, hsa-miR-744-5p, hsa-miR-7515, hsa-miR-760, hsa-miR-766-3p, hsa-miR-7849-3p, hsa-miR-8057, hsa-miR-8061, hsa-miR-8087, hsa-miR-877-3p, hsa-miR-892a, hsa-miR-92a-3p,
hsa-miR-92b-3p, hsa-miR-93-5p, hsa-miR-939-3p, hsa-miR-98-3p, hsa-miR-98-5p, hsa-miR-99b-5p

microRNA set: negative regulation of DNA recombination (GO:0045910)
